Organism: Homo sapiens
Source: Gene Ontology annotations
Aspect: biological process
Evidence codes: IDA direct assay; IEA electronic annotation; ISS sequence or structural similarity; NAS non-traceable author statement

Genes annotated directly (7):
- ITPR1 (inositol 1,4,5-trisphosphate receptor type 1): involved in, IDA PMID:16793548
- PLEK (pleckstrin): involved in, NAS PMID:8999861
- INPP5A (inositol polyphosphate-5-phosphatase A): involved in, IDA PMID:8999861
- FKBP1B (FKBP prolyl isomerase 1B): involved in, IDA PMID:12443530; IDA PMID:20431056
- SLA2 (Src like adaptor 2): involved in, IDA PMID:11696592
- CD22 (CD22 molecule): involved in, ISS (occurs in B-2 B cell; occurs in spleen; occurs in B-1a B cell; occurs in peritoneal cavity); IEA
- SLC24A4 (solute carrier family 24 member 4): involved in, ISS; IEA

Further genes annotated to more specific terms (12):
GSK3B HOMER2 MYOZ1 MYOZ2 DYRK2 ATP2B4 PRNP CHP1 FHL2 RCAN1 HOMER3 ACTN3

GO term: negative regulation of calcium-mediated signaling
Any process that stops, prevents, or reduces the frequency, rate or extent of calcium-mediated signaling.
Identifier: GO:0050849
Synonyms: down regulation of calcium-mediated signaling; down-regulation of calcium-mediated signaling; downregulation of calcium-mediated signaling; negative regulation of calcium-mediated signalling
Parent terms: is a regulation of calcium-mediated signaling; is a negative regulation of intracellular signal transduction
Regulates: negatively regulates calcium-mediated signaling
Child terms with annotated genes: negative regulation of calcineurin-mediated signaling (12)
